Olig2 (oligodendrocyte transcription factor 2) (part 2 of 2)
Rattus norvegicus, UniBind robust binding sites

Method: ChIP-seq peaks with a well-placed motif match, within 1000 bases of a transcription start site

Genes with a site, most supported first, continued:
ENSRNOG00000059775 Klf10 Cthrc1 Rims2 Dpys Lrp12 Eny2 Nudcd1 Rad21 ENSRNOG00000046124 Samd12 Taf2 Mrpl13 Mtbp Has2 Snora11g Myc ENSRNOG00000062170 Ndrg1 ENSRNOG00000046527 ENSRNOG00000035611 Ago2 Mir151b Ptk2 Rhpn1
Zc3h3 ENSRNOG00000054724 Plec Gpaa1 Cyc1 Tonsl Slc33a2 ENSRNOG00000041197 Eif3d ENSRNOG00000036519 Tst Mfng AC128476.2 Rps19bp1 Adsl Dnajb7 Rbx1 Aco2 Phf5a Csdc2 Pmm1 Tcf20 ENSRNOG00000050522 Rrp7a Poldip3
Rnu12 Cyb5r3 Pacsin2 Scube1 ENSRNOG00000021671 Siral2 LOC120093968 Ppara Dennd6b Chkb ENSRNOG00000045580 Rabl2 Abcd2 Slc2a13 ENSRNOG00000055230 Cntn1 ENSRNOG00000057791 Yaf2 LOC120093922 Rpap3 Rapgef3 Cacnb3 Arf3 Wnt1 Lmbr1l
Tuba1a Tmbim6 Racgap1 ENSRNOG00000048932 Bin2 ENSRNOG00000059554 ENSRNOG00000060019 Nr4a1 Krt80 Spryd3 Pfdn5 Myg1 Pcbp2 Atp5mc2 Cbx5 Gria4 Pdgfd Dcun1d5 Birc3 Mtmr2 Cwc15 ENSRNOG00000024726 Hephl1 LOC120094416 LOC120094473
Med17 Cep295 Pin1 Tmed1 Kank2 Dock6 Swsap1 Igsf9b Snx19 Adamts8 Zbtb44 ENSRNOG00000057551 Siral1 Rpusd4 Ddx25 Stt3a Pknox2 Tmem218 Robo3 Spa17 Siae Tbrg1 Vwa5al1 ENSRNOG00000005997 Hspa8
Nectin1 ENSRNOG00000060536 Cenatac Phldb1 Atp5mg Fxyd6 Pafah1b2 Cadm1 Usp28 LOC120094541 Timm8b Sdhd Dlat Hspb2 Fdxacb1 Zc3h12c ENSRNOG00000058419 Poglut3 Npat Atm Acat1 ENSRNOG00000009008 ENSRNOG00000053602 Idh3a Skic8
Ireb2 Psma4 Scaper Rcn2 Man2c1 Lman1l Adpgk Bbs4 Hexa Pias1 Map2k5 Zwilch Rpl4 Map2k1 ENSRNOG00000037352 Tmem185a Parp16 Spg21 Snx1 Usp3 ENSRNOG00000061552 Lactb ENSRNOG00000055029 Rora Rnf111
AABR07070609.1 Mindy2 Adam10 Nedd4 Prtg LOC120094409 Pierce2 Ccpg1 Rsl24d1 Atosa Mapk6 Tmod3 Cilk1 ENSRNOG00000058555 ENSRNOG00000009330 Myo6 Elovl4 Ttk Bckdhb Ube3d Me1 Cyb5r4 Cep162 ENSRNOG00000061827 RGD1560775
Morf4l1 Adamts7 Slc9a9 ENSRNOG00000032374 Xrn1 Spsb4 ENSRNOG00000054553 Pik3cb Cep70 Armc8 Dbr1 ENSRNOG00000057020 Pccb Ppp2r3a Ky Cep63 Anapc13 Amotl2 Cdv3 Acad11 Uba5 Nudt16 ENSRNOG00000052395 Rpl29 Gpr62
Rbm15b Manf Cish Nprl2 Cyb561d2 Hyal1 Rbm6 Mon1a Traip Inka1 ENSRNOG00000019932 Gmppb Rnf123 Apeh Ndufaf3 ENSRNOG00000035456 Pfkfb4 Nme6 Elp6 Clasp2 Ubp1 Glb1 Cmtm6 ENSRNOG00000010986 Gpd1l
Stt3b Tgfbr2 ENSRNOG00000059072 Mir26a1 Dlec1 Wdr48 Higd1a Ano10 ENSRNOG00000055245 Satb1 Oard1 Nfya ENSRNOG00000022566 Tbcc Dnph1 Zfp318 Tjap1 Lrrc73 Slc29a1 Cdc5l ENSRNOG00000061319 Rcan2 Tnfrsf21 Cd2ap Mir206
LOC120094650 Vma22 Imp4 Dst Zfp451 Prim2 Sema4c ENSRNOG00000051277 Cox5b Actr1b Tmem131 Cnga3 Tbc1d8 Rnf149 Creg2 Il18r1 Fhl2 Col3a1 ENSRNOG00000052119 Slc40a1 Stat1 Tmeff2 ENSRNOG00000052194 Dnah7 Stk17b
Sf3b1 Rftn2 C9h2orf69 Orc2 Cflar Stradb Trak2 Tmem237 Kiaa2012 Wdr12 ENSRNOG00000051812 ENSRNOG00000059971 Mettl21a Fzd5 Idh1 Unc80 Rpe Cps1 Vwc2l Mreg Tmem169 Pecr Xrcc5 Smarcal1 ENSRNOG00000058128
Pnkd Slc11a1 Bcs1l Zfp142 Rnf25 Stk36 Cdk5r2 Abcb6 Ptprn Gmppa Chpf Tmem198 ENSRNOG00000025970 Mrpl44 Irs1 Slc16a14 Gigyf2 Scarna6 Dnajb3 Ugt1a1 ENSRNOG00000036543 Hes6 ENSRNOG00000059110 Cops9 Kif1a
Mterf4 Septin2 Hdlbp Ing5 ENSRNOG00000022982 Rps17l2 Gin1 Man2a1 Ptprm Tyms Syn1 Uba1 Ndufb11 Rbm10 Kdm6a Cask Otud5 Mir362 LOC120099515 Shroom4 Gnl3l Phf8 Gpr173 Clcn4 Gpm6b
Txlng Bclaf3 Prkx Sts Ptges3l1 Prrg1 Gk Pcyt1b Apoo Cxhxorf58 Maged1 Eda2r LOC134484061 Ophn1 ENSRNOG00000050331 Nono Phka1 Nap1l2 Atp7a Brwd3 ENSRNOG00000002280 LOC120099451 Rpl36a ENSRNOG00000037711 Zmat1
Arxes2 Bex2 Acsl4 Dcx ENSRNOG00000005753 ENSRNOG00000051136 Steep1 Rpl39 Upf3b Mcts1 Zdhhc9 Rab33a Zic3 Slitrk2 ENSRNOG00000059675 Irak1 Hcfc1 Htatsf1 Arhgef6 Rbmx Ust Shprh Aig1 Hebp2 ENSRNOG00000012057
Map3k5 ENSRNOG00000046903 Rnf146 Echdc1 Cep72 Slc12a7 Ice1 ENSRNOG00000051377 Ppp1r14c Plekhg1 Akap12 Mtrf1l Arid1b Snx9 Synj2 Slc22a2 Sft2d1 LOC120093055 ENSRNOG00000060227 Pdcd2 Prdm9 ENSRNOG00000060596 LOC134482874 Vom2r-ps45 Cacng7
Chmp2a Zim1 Zfp444 Il11 Lig1 Napa Mypop Six5 ENSRNOG00000029745 ENSRNOG00000054552 Atp1a3 Dmac2 Sertad3 Sertad1 C1h19orf47 Ttc9b ENSRNOG00000062179 Timm50 Mrps12 Sars2 ENSRNOG00000056353 Ffar3 Usf2 Gpi Lrp3
Cd33 Ctu1 Tbc1d17 Akt1s1 Cpt1c Aldh16a1 Mamstr Ca11 Tsg101 Tmem86a ENSRNOG00000053281 Nell1 Slc17a6 Luzp2 Ube3a ENSRNOG00000058845 Peg12 Chrna7 ENSRNOG00000060733 Asb7 LOC120100341 ENSRNOG00000051039 ENSRNOG00000060667 Kif7 ENSRNOG00000041999
Cib1 Ttll13 Ap3b2 Fsd2 Mex3b Abhd17c ENSRNOG00000016848 Hikeshi Eed Picalm ENSRNOG00000062120 Tmem126a Pcf11 Ndufc2 Rsf1 Clns1a Klhl35 Spcs2 Xrra1 Pgm2l1 Ppme1 C2cd3 Rrm1 Arfip2 Timm10b
Dnhd1 Eif3f Lmo1 C1h11orf16 Dennd5a Sbf2 ENSRNOG00000017900 Pde3b ENSRNOG00000061369 Pik3c2a C1h11orf58 Arl6ip1 Coq7 Rexo5 Eri2 ENSRNOG00000059503 ENSRNOG00000061844 Mettl9 Usp31 Chp2 ENSRNOG00000059764 Snrpn Il21r ENSRNOG00000057696 Cln3
Maz Kif22 Sephs2 Zfp764l1 Rnf40 Cfap119 Fbxl19 Setd1a ENSRNOG00000019884 Rgs10 Inpp5f Ate1 Nsmce4a Tacc2 Btbd16 Pstk Bub3 Dock1 Mki67 Kndc1 ENSRNOG00000048805 Ptdss2 Taldo1 Mrgprf Ighmbp2
Mrpl21 Ppp6r3 Aldh3b1 Aip Ankrd13d Rce1 Ccdc87 Ccs Yif1a Ltbp3 ENSRNOG00000062155 ENSRNOG00000062158 Tigd3 ENSRNOG00000055731 ENSRNOG00000061966 Prdx5 ENSRNOG00000021132 Esrra Gpr137 Vegfb Plaat5 Ttc9c Hnrnpul2 Bscl2 ENSRNOG00000026302
Ganab ENSRNOG00000019804 Mta2 Asrgl1 Incenp Sdhaf2 Cpsf7 Tmem216 Prpf19 Ms4a18 Glyat Ostf1 Nmrk1 Aldh1a7 Klf9 Rfx3 Ak3 Cd274 ENSRNOG00000036288 LOC120100447 Marchf5 Myof Fra10ac1 ENSRNOG00000052291 ENSRNOG00000051982
Tbc1d12 Hps1 Cnnm1 Got1 Erlin1 Kazald1 ENSRNOG00000056655 Pprc1 Nolc1 Pitx3 ENSRNOG00000059887 Nfkb2 Actr1a Cnnm2 Neurl1 Slk Ins1 Pdcd4 Bbip1 Gpam Habp2 Casp7 ENSRNOG00000016926 Adrb1 Mir6316
ENSRNOG00000061365 ENSRNOG00000058931 Eif3a Dennd10 Cep20 Pdxdc1 Mpv17l Snx29 Txndc11 Clec16a Hapstr1 Alg1 Hmox2 Slx4 Zfp174 Zfp13 Pdpk1 Atp6v0c Ndufb10 Ift140 Jpt2 Antkmt Rhbdl1 ENSRNOG00000050424 ENSRNOG00000053667
Stk10 Fbxw11 Ranbp17 LOC120095444 Ccnjl Pwwp2a Ttc1 ENSRNOG00000032495 Skp1 Ybx1-ps20 Ccdc69 Slc36a1 Sparc Trim11 Mprip Flcn Flii ENSRNOG00000050584 Usp22 Zswim7 Ttc19 ENSRNOG00000042271 Pmp22 Dnah9 Usp43
ENSRNOG00000055799 Snord118 Aloxe3 Dnah2 Shbg Plscr3 Clec10a Slc16a11 Arrb2 Zmynd15 Cxcl16 Pfn1 Spag7 Camta2 Smtnl2 Tax1bp3 Trpv3 LOC120095377 ENSRNOG00000057228 Mnt Sgsm2 Blmh ENSRNOG00000043259 Gemin4 Mrm3
Abr ENSRNOG00000009673 Bltp2 Spag5 Nf1 Zfp207 Mir632 Psmd11 Nle1 Slfn9 Ggnbp2 ENSRNOG00000027818 ENSRNOG00000055718 Septin4 Mmd Stxbp4 Cox11 Nme2 Nme1 ENSRNOG00000054653 Luc7l3 Xylt2 Itga3 Dlx3 Spop
Snf8 Ube2z Nfe2l1 AABR07030425.1 Mllt6 Rpl19 Fbxl20 Krt222 LOC120095334 AABR07030464.1 ENSRNOG00000014233 P3h4 Fkbp10 Klhl11 Retreg3 Tubg1 Tubg2 ENSRNOG00000051065 ENSRNOG00000051179 Atp5mkl1 Slc25a39 ENSRNOG00000059231 Hexim1 Hexim2 Mettl2a
Tlk2 Taco1 Limd2 Polg2 Cep95 Ddx5 LOC120095410 Amz2 Sstr2 Cog1 Vcf1 Mtnap1 Ttyh2 Cd300lf Rab37 Nherf1 Nat9 Slc38a12 Mrpl58 ENSRNOG00000003670 U6l12 Tsen54 Trim65 Fbf1 Mettl23
Jmjd6 ENSRNOG00000002946 Cep295nl C1qtnf1 Tepsin ENSRNOG00000042653 Faap100 P4hb Pycr1 ENSRNOG00000046410 Csnk1d Sectm1b Foxk2 Rab40b Fn3krp Tbcd ENSRNOG00000053980 Robo2 Chodl ENSRNOG00000045887 AABR07033590.1 Krtap11-1 Mis18a Eva1c LOC120095736
Son Itsn1 Cryzl1 Atp5po Psmg1 Riox2 ENSRNOG00000031634 Filip1l Tbc1d23 Impg2 Trmt10c Dzip3 Cip2a Nectin3 Lsamp Zdhhc23 Gramd1c ENSRNOG00000058720 Tmem39a Timmdc1 Golgb1 Fam162a Mix23 Sec22a Lrch3
Pak2 ENSRNOG00000055412 Apod Xxylt1 Plaat1 P3h2 ENSRNOG00000059468 ENSRNOG00000056908 Rfc4 Senp2 Psmd2 Alg3 Eef1akmt4 Vwa5b2 Thap7 Tmem191c Top3b ENSRNOG00000060306 Stard13 Trappc5 Elavl1 ENSRNOG00000054511 Trrap Tecpr1 Fam220a
Zdhhc4 ENSRNOG00000056197 Rbak Rnf216 Tnrc18 Eif3b Mrm2 Mad1l1 Psmg3 Pdgfa Znf846 Asmtl Akap17a ENSRNOG00000001357 Mospd3 Actl6b Pop7 Ywhag Ccl26 Gtf2i ENSRNOG00000001484 ENSRNOG00000056307 Tyw1 Fzd10 Glt1d1
Slc15a4 ENSRNOG00000057802 Tmed2 Mtrfr Lrrc43 Il31 Bcl7a Anapc7 Tctn1 Ppp1cc Mapkapk5 Naa25 Oas1b Ddx54 Fbxo21 Ksr2 Wsb2 4930519G04Rikl Ssh1 ENSRNOG00000052488 Pitpnb Hscb Chek2 Pgam5 Serpinb12
Tmem177 Ccdc93 Actr3 Ccnt2 Mir128-1 Cxcr4 Mdm4 Lgr6 Ptpn7 Arl8a Gpr37l1 Elf3 Ascl5 Dennd1b LOC120096371 Cdc73 Ro60 Uchl5 Ptgs2 Ncf2 Stx6 Abl2 ENSRNOG00000051559 Tnr Rc3h1
ENSRNOG00000051303 Pigc Mir214 Gorab Kifap3 F5 Creg1 Pou2f1 Ddr2 Olfml2b Fcgr2b ENSRNOG00000057951 Itln1 Ncstn Copa Casq1 Slamf8 Or6k6 Fh Opn3 Hnrnpu ENSRNOG00000037960 Parp1 Degs1l2 Nvl
Enah Rps6kc1 Rd3 Hhat Hsd11b1 Plxna2 Slc49a3 Atp5me Dipk1a Hsd17b11 Mapk10 ENSRNOG00000062001 ENSRNOG00000057639 Mthfd2l Ankrd17 Sult1b1 Uba6 Cenpc LOC120096812 Tmem165 Chic2 Sgcb Slain2 Nipal1 Commd8
AABR07015007.1 ENSRNOG00000051263 Dhx15 Qdpr ENSRNOG00000060498 ENSRNOG00000059384 Tmem128 Tbc1d14 Cfap184 Tada2b ENSRNOG00000061022 Tmem129 Ctbp1 Ywhah Tcn2 Gal3st1 Sec14l2 Uqcr10 Ccdc117 Ogdh Upp1 Actr2 Ugp2 Ccdc85a Ppp4r3b
Prorsd1 Mtif2 Rtn4 Eml6 Erlec1 ENSRNOG00000001531 Asb3 Dnajc9 Zfp385d Top2b Ngly1 Pdhb Abhd6 Styx Gnpnat1 Dlgap5 Ttc5 Pnp Arhgef40 Zfp219 Sall2 ENSRNOG00000048808 ENSRNOG00000048578 Abhd4 Lrp10
Haus4 Cdh24 Ngdn Emc9 Tm9sf1 Nedd8 Gmpr2 Dhrs1 Nop9 Ltb4r2 Zdhhc20 Nup58 Ccdc25 Pnma2 Dleu7 Fdft1 Pinx1 Sox7 Slc25a37 Bin3 Hr Nudt18 Rb1 Itm2b Med4
ENSRNOG00000060737 Nudt15 Esd ENSRNOG00000057847 Dnajc15 ENSRNOG00000052317 Pcdh9 Bora ENSRNOG00000024813 Tbc1d4 ENSRNOG00000024294 ENSRNOG00000045638 AABR07019088.1 ENSRNOG00000060194 LOC120097255 Cldn10 ENSRNOG00000041485 Hs6st3 Mbnl2 Ipo5 Polr3a Rps24 LOC120097665 Arhgef3 Tmem254
ENSRNOG00000052302 Rft1 Glt8d1 Hacl1 Btd Dph3 Ncoa4 Drgx Tmem273 Glud1 Shld2 Ccser2 LOC108348280 Calr3 C16h19orf44 Eps15l1 Tpm4 Ano8 Arrdc2 Kxd1 ENSRNOG00000019974 Gatad2a Lpar2 Atp6v1b2 Sh3rf1
Nek1 ENSRNOG00000013228 Cenpu Ankrd37 Fat1 ENSRNOG00000059962 Fgl1 Pdgfrl Slc7a2 Mtmr7 ENSRNOG00000061819 Eri1 Eif4ebp1 ENSRNOG00000059588 Zfp703 ENSRNOG00000050771 Gpat4 ENSRNOG00000054572 Ikbkb Ckap2 Mcph1 Cln8 Cdc16 Tubgcp3 ENSRNOG00000051474
Naxd Col4a2 Tnfsf13b ENSRNOG00000053302 Ptch1 ENSRNOG00000055275 Mir7-1 ENSRNOG00000056044 Zfp346 Rnf44 LOC120097987 Rnf144b Dek Tpmt Kdm1b ENSRNOG00000043288 Mir3566 Gfod1 Sirt5 Mcur1 ENSRNOG00000057364 Eci3 Prpf4b ENSRNOG00000017800 Prl4a1
Kiaa0319 ENSRNOG00000021198 ENSRNOG00000056989 ENSRNOG00000052845 ENSRNOG00000055106 H1f5 ENSRNOG00000054296 ENSRNOG00000054924 ENSRNOG00000059748 Zkscan8 Stard3nl Mrpl32 Psma2 Tbce Tasor2 Gdi2 Il15ra Pfkfb3 Optn Hspa14 Cdnf Dclre1c Nmt2 C1ql3 Tmem236
ENSRNOG00000056948 ENSRNOG00000059052 Otud1 Acbd5 ENSRNOG00000046845 ENSRNOG00000047080 Rbbp8 Ankrd29 ENSRNOG00000058992 ENSRNOG00000047261 Zfp24 Tpgs2 ENSRNOG00000049802 Pik3c3 Wdr33 Sft2d3 ENSRNOG00000020467 Cdc23 Etf1 Hspa9 Nrg2 Eif4ebp3 Apbb3 ENSRNOG00000016016 Pcdha3
Pcdhb2 Dele1 Tcerg1 LOC120098318 Pggt1b Ccdc112 Lvrn Cep120 Spmip10 ENSRNOG00000052190 Adamts19 Ifgga2l2 Ppargc1b Fbxo38 Txnl1 Nars1 Lman1 Pmaip1 Impa2 Tubb6 Elac1 Atp5f1a AC114093.1 Nfatc1 Neto1
Dok6 Pdp2 Cnot1 Kifc3 Polr2c ENSRNOG00000035643 Bbs2 Irx5 Rbl2 Lonp2 LOC147999371 Ndufb7 Dnajb1 Adgrl1 Prkaca Cc2d1a Brme1 Mri1 Nfix Rad23a Gcdh Best2 Gng14 Slc10a7 Cbfb
Elmo3 Ranbp10 Tsnaxip1 Nqo1 Rpl28l1 Cog8 Nip7 Terf2 ENSRNOG00000060258 Vac14 Ist1 Glg1 ENSRNOG00000054566 Vat1l Wwox Crispld2 Map1lc3b Cibar2 Banp Mvd Rab4a Pgbd5 C19h1orf198 Ntpcr ENSRNOG00000061798
ENSRNOG00000061610 Mblac2 Polr3g ENSRNOG00000056707 Tmem161b Ankrd34b Serinc5 Scamp1 ENSRNOG00000057200 Arhgef26 Rnu4-64 ENSRNOG00000052167 Cdk7 Kgd4 ENSRNOG00000054794 ENSRNOG00000057265 Srek1 Nln Ercc8 Ndufaf2 Depdc1b ENSRNOG00000041930 Rab3c Mier3 ENSRNOG00000052833
Ccno Snx18 Hspb3 Ndufs4 Itga2 Parp8 Hcn1 Mrps30 C2h5orf34 ENSRNOG00000054353 Fbxo4 Plcxd3 Nipbl Mtmr12 Cdh10 Trio Dnah5 ENSRNOG00000051925 Ropn1l E2f5 Zfp704 Zbtb10 Pex2 Cyp7b1 Pde7a
Tmem212 Mynn Dnajc19 Fxr1 ENSRNOG00000051361 Arsl Trpc3 Ufm1 Exosc8 Alg5 Med12l ENSRNOG00000058211 ENSRNOG00000054441 Golim4 Rapgef2 Rxfp1 Plrg1 Arfip1 ENSRNOG00000062224 Cd1d1 ENSRNOG00000057863 LOC120101281 Slc25a44 ENSRNOG00000020232 Dap3
Ash1l Dpm3 Flad1 Tpm3 Crtc2 Chtop S100a16 Nrbf2l1 Mrps21 AABR07012587.1 Lix1l Sec22b Olfml3 Phtf1 Magi3 Tafa3 Rhoc Capza1 St7l Wnt2b ENSRNOG00000051107 ENSRNOG00000052798 ENSRNOG00000019017 Cyb561d1 Psma5
Mybphl Prpf38b LOC120101208 Snx7 Arln Mettl14 ENSRNOG00000009835 Alpk1 ENSRNOG00000052248 Lef1 Hadh Ube2d3 ENSRNOG00000036421 Tspan5 ENSRNOG00000058534 Odf2l Rabggtb Snord45c Or10c1 RT1-T24-4 ENSRNOG00000000816 ENSRNOG00000052122 Mdc1 Ppt2 Atf6b
Brpf3 Smim29 Pacsin1 Ppard Cmtr1 ENSRNOG00000000531 ENSRNOG00000059127 Slc37a1 Sik1 Agpat3 Pfkl Slc19a1 Cisd1 Ube2d1 Tfam LOC147998598 Cdk1 Rtkn2 Egr2 Lrrtm3 Ranbp2 Edar Psap Kifbp Stox1
Cep85l Nt5dc1 ENSRNOG00000046812 Fyn ENSRNOG00000051272 Slc60a2b Zbtb24 Sesn1 Cep57l1 ENSRNOG00000061978 Nr2e1 Spopl Man1b1 Abca2 Rabl6 Mir219b Gle1 Tbc1d13 Endog Crat Ptpa Ier5l Fubp3 Prrc2b Golga2
Swi5 Bbln Pbx3 Hspa5 ENSRNOG00000059802 ENSRNOG00000046324 LOC147995434 Orc4 Mmadhc Ermn Rbms1 Ttc21b Ubr3 Sp5 Dync1i2 Slc25a12 Sp3 Gpr155 Lnpk Ift70b ENSRNOG00000061162 Zswim2 Selenoh Ssrp1 Or10ag57
Ndufs3 Kbtbd4 Ddb2 ENSRNOG00000058345 C3h11orf96 ENSRNOG00000056421 Ttc17 Api5 ENSRNOG00000059850 Trim44 Cd44 ENSRNOG00000060735 Nat10 Tcp11l1 Mpped2 ENSRNOG00000045698 Nop10 ENSRNOG00000059542 Thbs1 Gpr176 Ivd Tmem87a Ganc Tmem62 ENSRNOG00000061523
Lcmt2 ENSRNOG00000012419 Tubgcp4 Tp53bp1 Wdr76 Myef2 ENSRNOG00000024256 Shc4 Cops2 Fgf7 Ciao1 ENSRNOG00000022727 Fahd2a Vps16 Ptpra Ddrgk1 Dnaaf9 Atrn Cenpb Shld1 ENSRNOG00000060117 ENSRNOG00000056616 Mkks Slx4ip Btbd3
Esf1 Ndufaf5 Dstn Kat14 Dtd1 Rin2 Kiz Xrn2 Nxt1 Pygb Trib3 LOC120102102 Ttll9 Plagl2 Pofut1 ENSRNOG00000050088 Snta1 Pxmp4 Dynlrb1 ENSRNOG00000049688 Ggt7 Acss2 ENSRNOG00000051712 ENSRNOG00000053319 ENSRNOG00000050664
Blcap Ctnnbl1 ENSRNOG00000052654 ENSRNOG00000058515 Mybl2 ENSRNOG00000008136 Matn4 Rbpjl Sys1 ENSRNOG00000014571 Slc12a5 Zmynd8 Ptpn1 Zfp64 ENSRNOG00000061341 Mims2 ENSRNOG00000058392 Pmepa1 Stx16 Adrm1 Gmeb2 Arfrp1 Zgpat Insig1 ENSRNOG00000054713
Ube3c Dnajb6 Galnt11 AABR07059168.1 Klhl7 Hycc1 Tomm7 Pus7 Fgl2 ENSRNOG00000052731 Magi2 Hgf Rundc3b Ankib1 Krit1 ENSRNOG00000050149 Cdk6 Gngt1 Pon3 Pdk4 ENSRNOG00000060558 Tmem106b Mdfic Cttnbp2 Tes
St7 Cped1 Wnt16 Arf5 Snd1 Prrt4 Impdh1 Tspan33 Ube2h Copg2 Mkln1 Podxl Lrguk Cald1 Fam180a Dgki Ift56 Fmc1 Parp12 Ssbp1 ENSRNOG00000056059 Ephb6 Gstk1 Epha1 Tpk1
Zfp282 Zfp746 Zfp775 Snx10 ENSRNOG00000052736 Tax1bp1 Creb5 ENSRNOG00000057637 Fkbp14 Znrf2 Ggct Mindy4 Nt5c3a Vopp1 Lancl2 Nap1l5 Ccser1 Gng12 Serbp1 ENSRNOG00000042499 ENSRNOG00000060801 ENSRNOG00000053836 Aup1 Htra2 Dctn1
Slc4a5 Cyp26b1 Smyd5 Cct7 Pradc1 Asprv1 Anxa4 Gfpt1 Gata2 Nup210 Trh ENSRNOG00000054656 ENSRNOG00000053837 ENSRNOG00000055841 Cntn6 Brpf1 Ogg1 Rpusd3 Brk1 Sec13 Hrh1 Tamm41 Rpl32 Marchf8 Tmem121b
ENSRNOG00000061170 Mfap5 Necap1 Clstn3 C1r ENSRNOG00000016071 ENSRNOG00000047447 LOC120102626 Ferry3 Rad51ap1 Parp11 Tulp3 ENSRNOG00000042939 Itfg2 Gpr19 Ddx47 Fam234b ENSRNOG00000045840 C4h12orf60 Mgp Dera Ldhb St8sia1 Sspn Mrps35
ENSRNOG00000049935 ENSRNOG00000050557 Tmem70 Eloc ENSRNOG00000006992 ENSRNOG00000057167 Xkr9 Slco5a1 LOC120103228 Mos ENSRNOG00000058921 Sdcbp Ca8 ENSRNOG00000058791 Asph ENSRNOG00000015004 Pdp1 Maged2 ENSRNOG00000008475 Epha7 Rragd Ube2j1 Rngtt Orc3 Rars2
Dnai1 Fam219a Spata31f1 Npr2 Hint2 Zcchc7 Tstd2 Ncbp1 Nr4a3 Zfp189 ENSRNOG00000053615 Abitram Elp1 Palm2akap2 ENSRNOG00000017047 ENSRNOG00000051078 Fkbp15 Rgs3 ENSRNOG00000060176 Akna Tmem268 Snapc3 LOC120103203 ENSRNOG00000006335 ENSRNOG00000051484
Cdkn2b Pgm1 Dab1 Acot11 Magoh Scp2 Trabd2b ENSRNOG00000052757 Ipp Mmachc Ccdc163 St3gal3 Kdm4a NEWGENE_1311937 Slc2a1 Ccdc30 ENSRNOG00000053773 Ppcs Zmynd12 Foxo6 Inpp5b Airim Cdca8 Zc3h12a ENSRNOG00000061538
Stk40 Adprs Ago4 Zbtb8os Rbbp4 Zbtb8a Marcksl1 Serinc2 Snrnp40 Zcchc17 LOC120103260 Dhdds Ubxn11 Sh3bgrl3 Pdik1l Tmem50a Usp48 Pla2g2c Ubxn10 Capzb Slc66a1 Akr7a2 ENSRNOG00000052537 Padi2 Rps21-ps1
Fbxo42 Zbtb17 Ubiad1 ENSRNOG00000045061 Ctnnbip1 Park7 Rnvu1-33l1 Per3 Vamp3 Zbtb48 Rer1 Morn1 Faap20 Vwa1 Mxra8 B3galt6 Sdf4 C5h1orf159 Samd11 ENSRNOG00000054908 Ttc39d Srsf7 Map4k3 Cox7a2l Ppm1b
Msh2 Ston1 Mtm1 Cwf19l2 ENSRNOG00000059986 Dpy30 Pcare Lclat1 Babam2 Rbks Mrpl33 Eif2b4 Snx17 Cad Cgref1 ENSRNOG00000048177 Cimip2c ENSRNOG00000056615 ENSRNOG00000056890 Iah1 LOC120093315 Taf1b Klf11 Rnf144a Colec11
ENSRNOG00000056671 Trappc12 ENSRNOG00000041441 ENSRNOG00000052265 Snx13 Agr2 Tspan13 Etv1 Nrcam Egln3 Sptssa ENSRNOG00000060445 LOC120093292 Foxa1 Pnn Fbxo33 Lrfn5 Snord127 Fancm Rps29 ENSRNOG00000050540 ENSRNOG00000050963 ENSRNOG00000061096 Klhdc2 Sos2
Dact1 ENSRNOG00000060880 L3hypdh Esr2 Akap5 Rps17l1 Sptb Garin2 Erh Slc39a9 Smoc1 Dpf3 Dcaf4 Papln Acot3 Fam161b Coq6 Aldh6a1 Lin52 Nek9 Tmed10 Fos Erg28 Gpatch2l Vash1
Ngb Pomt2 Gstz1 Adck1 ENSRNOG00000055969 Ttc8 ENSRNOG00000037891 Nrde2 Ttc7b Ccdc88c Trip11 ENSRNOG00000057786 ENSRNOG00000051766 LOC120093457 Gskip Cyp46a1 Yy1 Slc25a29 Wars1 ENSRNOG00000056437 Mir323 ENSRNOG00000035473 Mir758 ENSRNOG00000041530 Wdr20
Mark3 Ckb Mta1 Crip1 ENSRNOG00000050561 Zfp386 Ncapg2 Itgb8 Ptges3 Timeless Cnpy2 Coq10a Smarcc2 Bloc1s1 Ncln Dohh Cactin Apba3 Atcay Pias4 Zbtb7a Oaz1 Pwwp3a Midn Slc1a6
Zfp472 ENSRNOG00000030273 Marchf2 Kank3 Pwp1 Washc4 Aldh1l2 Hcfc2 Tdg ENSRNOG00000054383 Washc3 Snrpf ENSRNOG00000055887 Tmcc3 Socs2 Ube2n ENSRNOG00000043567 Dcn Poc1b Ccdc59 Mettl25 ENSRNOG00000061159 Lin7a ENSRNOG00000052964 ENSRNOG00000052504
Osbpl8 Phlda1 Krr1 ENSRNOG00000061055 Slc35e3 Tbc1d30 Irak3 Hmga2 Ddit3 R3hdm2 Matn2 Rpl30 ENSRNOG00000011369 Rgs22 Fbxo43 Ncald Rrm2b Oxr1 Ebag9 ENSRNOG00000054487 Csmd3 ENSRNOG00000056050 ENSRNOG00000004387 Med30 Tnfrsf11b
Ccn3 Ntaq1 Tmem65 Tyw2 Rnf139 ENSRNOG00000029292 ENSRNOG00000055178 ENSRNOG00000052211 Asap1 Tmem71 Chrac1 Them6 Ly6e Gli4 Top1mt Nrbp2 Dgat1 ENSRNOG00000045765 C7h8orf33 Rbfox2 Foxred2 Card10 Pdxp Ankrd54 ENSRNOG00000013892
Nptxr Cbx6 Apobec3 ENSRNOG00000057728 Cbx7 Rpl3 Syngr1 Mgat3 St13 ENSRNOG00000041449 Mpped1 Pnpla3 Samm50 Cdpf1 Trmu Alg12 Creld2 Plxnb2 ENSRNOG00000052733 Alg10 ENSRNOG00000051808 Scaf11 Asb8 Zfp641 Kmt2d
Dip2b Scn8a AC119007.5 Rarg ENSRNOG00000047739 Hnrnpa1 Copz1 Pde1b Aasdhppt ENSRNOG00000060907 Tmem123 Cep126 Ccdc82 Jrkl Cep57 Fam76b Amotl1 ENSRNOG00000059178 Panx1 Dnmt1 Icam5 Carm1 ENSRNOG00000009255 Yipf2 Smarca4
Ldlr Spc24 Tmem205 Ccdc159 Herpud2 Septin7 Opcml ENSRNOG00000009993 Ccdc15 Hepacam Msantd2 Or10s1 ENSRNOG00000057045 ENSRNOG00000060513 C1qtnf5 Hyou1 Slc37a4 Upk2 AC105645.5 Arcn1 ENSRNOG00000026753 Dscaml1 Sidt2 Htr3a Zw10
ENSRNOG00000053732 Sik2 ENSRNOG00000052054 ENSRNOG00000060387 Pou2af3 Arhgap20 C8h11orf87 Elmod1 Ube2q2 ENSRNOG00000017460 Snupn Neil1 Cyp1a1 Clk3 Stoml1 Cd276 Nptn Arih1 LOC100360522 Iqch Aagab Snapc5 LOC120099181 Megf11 Ciao2a
Herc1 Tpm1 ENSRNOG00000009106 Gtf2a2 Pigb Mlip Gsta4 Sh3bgrl2 Snap91 Nt5e Snx14 Il20rb Nck1 Nphp3 LOC120094488 Rassf1 Ifrd2 Cimip7 P4htm Ip6k2 Celsr3 Slc26a6 Ptpn23 Klhl18 Tmie
Mlh1 Epm2aip1 LOC120094403 ENSRNOG00000057234 Zcwpw2 Cmc1 Eomes ENSRNOG00000029910 Myd88 Acaa1a Gorasp1 Ttc21a Mobp Tcaim Tmem42 ENSRNOG00000051893 Slc5a7 Tubb4a Pex39 Rrp36 Cul9 Yipf3 Polr1c Mad2l1bp Rsph9
Vegfa Hsp90ab1 Slc35b2 Enpp4 LOC120094868 Gsta3l1 Tmem14a Phf3 Bag2 Rab23 Arhgef4 Arid5a Mgat4a Chst10 Pdcl3 ENSRNOG00000038911 Ercc5 Pms1 Hibch Nemp2 Gls Slc39a10 Gtf3c3 Mob4 Sgo2
Bzw1 Ppil3 Ndufb3 ENSRNOG00000053167 Fam117b Ndufs1 Eef1b2 Adam23 Ccnyl1 ENSRNOG00000058926 Crygd Pth2r Atic ENSRNOG00000061528 Tmbim1 Ctdsp1 Cyp27a1 Atg9a Ankzf1 ENSRNOG00000037695 Col4a4 Mir5126 Itm2c Spata3 Eif4e2
Kcnj13 Atg16l1 Agap1 Cops8 Scly ENSRNOG00000046386 Farp2 ENSRNOG00000048666 Pdzph1 Vapa Dlgap1 Myl12a Smchd1 Ndc80 LOC120094915 Rp2 Slc9a7 Chst7 Usp9x Tbc1d25 Rbm3 Suv39h1 Clcn5 Cpsf4-ps1 Ubqln2
ENSRNOG00000039057 Wnk3 Hsd17b10 Tspyl2 Mid1 Amelx ENSRNOG00000004531 Ap1s2 Rnf138l1 Grpr Eif1ax Sh3kbp1 Prdx4 Sat1 ENSRNOG00000038397 Arx ENSRNOG00000051346 Gspt2 Amer1 Yipf6 Efnb1 ENSRNOG00000052595 Eda ENSRNOG00000002838 Kif4a
Gdpd2 Dlg3 Nhsl2 Cited1 ENSRNOG00000055225 ENSRNOG00000035546 ENSRNOG00000036562 Slc16a2 ENSRNOG00000040357 Zdhhc15 Pbdc1 ENSRNOG00000035627 Pgk1 Pabpc5 Cenpi Armcx2 ENSRNOG00000052835 ENSRNOG00000060899 Kcne5 Capn6 ENSRNOG00000061621 Pls3 ENSRNOG00000060483 Slc25a5 Nkrf
ENSRNOG00000002536 Gria3 Stag2 Gdi1 Tafazzin Dnase1l1 Flna Fhl1
